# PLASMINOGEN ACTIVATOR INHIBITOR TYPE 1 LEVELS (PAI-1)

Organism: Homo sapiens
Source: Enrichr library GWAS Catalog 2025
Set type: genes mapped to variants associated with a trait
Resource: https://www.ebi.ac.uk/gwas

Genes (9):
ACHE, SERPINE1, TRIP6, SLC12A9, SRRT, UFSP1, PPARG, BMAL1, EPHB4
